Organism: Homo sapiens
Source: ChEA3 tissue library, cervix
Content: genes co-expressed with the factor in samples of this tissue

Co-expressed genes (300):
URM1, SURF2, NTMT1, TSR2, TBC1D13, HNRNPUL2-BSCL2, FEN1, PDAP1, NUDC, GPATCH4, PSMC3, PRPF19, RNF40, PSMD3, NELFB, FARSA, MRTO4, AAR2, STIP1, TUBG1, ERI3, KIAA2013, AHSA1, PRDX2, ATAD3A,
SF3A1, CIZ1, HNRNPAB, CSTF2, ARMC6, DAP, ZWINT, RPL8, SGTA, UBAP2L, TUBB4B, NOC2L, PAGR1, SENP3, HNRNPF, BRD3, CDCA5, METTL13, PRDX5, MRPL37, CDIP1, MYDGF, SMARCD1, SLC35C1, SRM,
PPP1R14B, DPH2, NCOA5, PRCC, DPM2, SURF4, RRS1, AIMP2, UBTF, LRRC47, BCL7B, SSNA1, DOLK, ELK1, INTS5, UCK2, HIRA, B4GALT2, UBL4A, NOB1, PPM1G, LAMTOR1, FTSJ3, DNAJC11, SRRT,
CDK9, PRAF2, BASP1, EIF3B, GATAD2A, ITPA, MTFP1, ARF5, MEN1, MYBL2, ENDOG, RBM42, FUBP3, FOXM1, HDGF, SAC3D1, SPINDOC, UCK1, LAS1L, FKBP2, C11orf24, LRRC61, COA4, PMF1, PRPS1,
GAL, TMED9, CDC25B, CCDC86, UBE2S, ICMT, SIX2, NONO, CCT3, EBNA1BP2, SSRP1, GOLPH3, PPP4C, HNRNPA0, WDR5, CHAF1A, DOHH, CDC37, TMED1, SH2D4A, RPP25, KHSRP, TYMS, TMED3, TCF3,
THAP4, TIMM22, MRPL28, TMEM222, MZT2B, RNF220, NDUFS6, UBQLN4, RMDN3, POLR2E, ECHS1, RNF167, AAMP, PRKCSH, AURKAIP1, CAPNS1, SF3B4, PRMT6, PREB, XRCC1, EIF5A, RUVBL2, ABCF2, PQBP1, YKT6,
FBL, RPL29, TWNK, TMEM11, RER1, IMP4, YBX1, RNF187, WDR46, MRPL12, FHL3, ATP5MF-PTCD1, RTL6, UBE2M, EMC7, U2AF2, AIFM2, HOXC10, PITHD1, NACC1, AATF, RPA1, PLK1, MTA2, SART1,
DDX49, FLOT2, ENO1, BABAM1, UNG, MAF1, EMD, BRMS1, PA2G4, UBFD1, PPME1, LSM4, NAXE, RPUSD2, MRPL10, TKT, GSPT1, TAB1, RPL27A, OTUD5, MRM3, NT5DC2, NDUFA8, NUDT1, ZMYND19,
ENTR1, NCDN, PEX14, SLX9, SWI5, TUBB, THAP11, RPS3, ASPHD1, NOC4L, PPP5C, NDUFV1, SLC39A1, SPR, MRPL49, NFKBIL1, SLC25A6, DDX23, CCT7, BBLN, MCRS1, TAF6, UBL7, RPL7A, GORASP2,
PSMC5, PRKACA, KLHDC3, ZNF689, POP7, C10orf90, ARPC4, POLD2, POU3F2, TMEM183A, NOLC1, EXOSC5, ERAL1, AC007325.4, EIF2AK1, UBAC1, TMEM250, EMC8, KCTD5, KARS1, PHETA2, PGAM5, EDC3, HSD17B10, NMT1,
WBP1LP2, NABP2, SGF29, PEX10, DNAAF5, PPP1R8, DROSHA, ZNF384, MRFAP1, ASF1B, TFE3, PFN1, CCAR2, KCNH4, GUCD1, PLP2, EEF2, SZRD1, MFF, UQCRFS1P1, ASCC2, PTPA, SLC25A11, CNOT3, ZNF768,
CTD-2228K2.1, RAB5IF, PMVK, CHTF8, TUBA4A, ABL1, TMEM203, PSME3, GAR1, SF3B2, NEURL2, FOXO4, XXYLT1, HSPBP1, PEBP1, SLC27A4, KBTBD4, CHCHD4, ST3GAL4, HNRNPUL1, PPP2R1A, PTMS, BIRC5, TTLL12, ZNF784

Transcription factor: REXO4 (RNA exonuclease 4)
